Jund (jun D proto-oncogene, AP-1 transcription factor subunit) (part 3 of 4)
Mus musculus, TFLink, small- and large-scale evidence

Targets, continued:
Cd6, Stx5a, Tac1, Pax6, Gm21974, Cd7, Lrrc46, Exoc8, Zdhhc6, Pola2, Ctnnbl1, Nat14, Polr1f, Ankzf1, Mgmt, Txlna, Itgb1bp2, Tbrg1, Grk6, Serpinb6b, Adamts4, Jun, Nipsnap2, Rap1gds1, Cracr2a,
Zfp40, Fam228b, Lbh, Farsa, Atp5f1d, Nfkb2, Txk, Ncald, Rad50, Kif4, Slc25a18, Riok2, Tgif2, Gm4922, Rad51d, Cnp, Pcdh9, Ttpal, Tufm, Tmem100, Pard3, Prkaa1, En1, Gsdmd, Capn15,
Scrn2, Git1, Epm2a, Pfdn4, Zbtb22, Mlh1, Wnt5b, Banf1, Shc2, Spdl1, Tprkb, Cnot2, Traf1, Cttnbp2nl, Pggt1b, Tspo2, Ndufb8, Zfp777, Vegfd, Crat, Pcx, Yjefn3, Icam1, Ttf1, Mtch1,
Tcam1, Nelfe, Faah, Slc35d3, Slfn4, Ift70a2, St3gal5, Tbl1xr1, Alkbh2, Col28a1, Tmem164, AB124611, Rpsa, Pheta2, Slc26a4, Etnk2, Als2cl, Sez6, Rassf5, Serpinf1, Polr3f, Acot11, Clock, Hoxb5, Zfp827,
Ccdc120, Stard6, Gm11146, Med18, Upp2, Ptpn12, Zfp202, Arap1, Tgfb1i1, Pja2, Npy, Mro, Zfp772, Rpl21, Rad54b, Ptprc, Bcap29, Cbx7, Ier2, Mfap1b, Zdhhc4, Tmem198, Anxa6, Rab11fip3, Upf3b,
Pot1b, Slc26a2, Prkdc, Tspyl1, Tspan6, Pdgfrb, Arhgap30, Ccnc, Hspa5, Polr2j, Pole, Myl6b, Gramd2b, Rfx4, 2310009B15Rik, Zbtb25, Hnrnpu, Cd53, Mgll, Vat1, Rac2, Nrxn1, Slc35e1, Tnfrsf1b, Htatip2,
Atg4a, Mknk2, Arhgef12, Trip6, Cep44, Abhd14a, Cep164, Lamc2, Ndnf, Itgb2, Osbpl9, Dpcd, Abhd4, Rps10, Skp2, Csnk1g2, Akain1, Kbtbd12, Bcat1, Ube2k, Spmip7, Rps3, Zfp574, Psmb3, Sapcd2,
Gm5444, Pum2, Trmt6, Zfp511, AU040320, Krtap1-5, Comp, Slc39a14, Ppp3r2, Slc30a5, 4930438A08Rik, Arl11, Mosmo, H4c1, Gm20441, Rnf220, Ddx17, C5ar1, Tmem125, Trav14-3, Ccdc92, Zmym2, Pigu, Psmf1, Kctd19,
Sez6l2, Aldh2, Cxcl16, Trappc3l, Shkbp1, Mrps7, Anapc11, Dmwd, Sdhaf3, Sema7a, Ece2, Tbc1d10b, Rce1, Exoc2, Slfn9, Heatr5a, Macroh2a1, Zfp692, Ddit3, Rab6b, AI854703, Ciao2a, Batf3, Ift56, Adig,
Psmd9, Agpat5, D5Ertd579e, Glyr1, Adarb1, Cald1, Abcc2, Glcci1, Ddx41, Sox13, Chd7, Msh4, Rnf183, Fbxw7, Idh3g, Slc60a2a, Nif3l1, Ric1, Olfml2b, Gcnt2, Ceacam1, Cript, Utp25, Tmem9, Trim13,
Trim7, Cd300c2, Ncf1, Ifnlr1, Nans, Gk, Zfp512b, Mospd3, Dop1b, Plcb3, Rnf181, Cd96, Inpp1, Tbc1d7, Ermp1, Gpatch11, Scfd1, Pmm2, Knstrn, Ctr9, Exd2, Atxn7l2, Wwp2, Pcolce, Smarcal1,
Abcd2, Otop2, Scfd2, Lrtm1, Crisp1, Nudt16l1, Oscar, Gprasp3, Arhgdia, Klre1, Mrps10, H2ac11, Ino80c, Igsf9, Nfyb, Dolk, Septin3, Rab40b, Myo10, Il12a, Csrnp1, Rpl7l1, Izumo1, Hs3st3b1, L1cam,
Nek6, Mme, Prrg4, Ankrd27, Bcl2l12, Hspa9, Axin2, Ccdc82, Pfkp, Tpra1, Ldb1, Nipal1, Zfp119b, Dlgap4, Ndufs3, Pink1, Kansl2, Zfp69, Jagn1, Lyrm9, Ccdc66, Gpr31, Nfix, Crim1, Pou2f1,
Cbr3, Tmem143, Ptpra, Hypk, Slc25a45, Zfp558, Hmgxb4, Agtrap, Stxbp2, Hip1r, Sfxn2, Gm21905, Manbal, Csrnp2, Rnf141, Plcg1, Ankrd33b, Mef2a, Cfap46, Tuba1b, Atp6v1b2, Snx29, Ifng, AW554918, Fgfr1,
Naa25, Sele, Dnajc17, Camta2, Bloc1s3, Gm10392, Pcyt2, Akap8l, Cant1, Serpina3f, Lap3, Ifi202b, Foxs1, Mtpap, Cibar1, Dusp3, Sec11a, Ltbr, Tnfsf13, Stx18, AW146154, Arrb1, Tbc1d8b, Samd9l, Renbp,
Gja4, Fam91a1, Smc6, Ifi44, Selenoi, Mrps5, Mroh2a, Cnst, Poc5, Tlr12, Exoc3, Arfrp1, Klhl28, Cfap119, Mzt1, Srgap3, Swt1, Braf, Nedd9, Hsd17b12, Gpatch4, Cramp1, Rab37, Rab18, Wipf1,
Slc25a28, Nsrp1, Sulf2, Clec4a3, Cenatac, Rnaseh2b, Aldoc, Acot6, Odad1, Ppp1r15b, Zscan12, Zfp882, Enc1, Taf11, Rgs19, Elmod3, Cacna1a, Sap30l, Chfr, Nelfa, Epha1, Nr1d2, Cd46, Snrk, Taf10,
Cd274, Ccdc43, Coxfa4l2, Dner, Yju2, Zfp984, Atp5me, Leng9, Mtrf1, Dap3, Mrps9, Lrrn4cl, Pir, Zfp143, Mrpl30, Klhl21, Wnk1, Polk, Prdx1, Fam227b, Ankdd1b, Neurl2, Ppargc1b, Uckl1, Mt-Cyb,
Kctd11, Rbm41, Mmgt1, Rtn4ip1, Hgh1, Akap13, Rbpj, Garin1b, Gtf2h5, Tmem253, Hyal1, Zfp759, Gab2, Plekha6, Nfatc4, Tmem151a, Ranbp2, Sp110, Ptprg, Ddx19b, Ckap2, Tent4a, Ptms, Cacnb4, Gpalpp1,
Gcc2, Rreb1, Mterf4, Atg16l1, Ect2l, Zbtb3, Nemp2, Srrm2, Hhex, Fbxo7, Il10, Prob1, Gan, Abhd10, Ing3, Thumpd2, Zfp85, Tmem263, Usf1, Akr1c19, Armc8, Fbxl3, Hsp90b1, Col8a2, Ibtk,
Cdk2, Nsun7, E2f4, G2e3, Atg5, Lmcd1, 2200002D01Rik, Ifi35, Selenoo, Mapk7, Tedc2, Tjap1, Brip1, Ccdc171, Tns4, Rnf111, Mtg1, Tle4, Ube2h, Cerkl, Dnajc8, Rasd2, Zmym3, Rpl8, Zc3h7a,
Nupr2, Commd9, Uchl1, Lonrf1, Pfkfb3, Osbp2, Bckdhb, Ccdc32, Chtf8, Eif4a1, Pitpnm2, Hpdl, Rpl39l, U90926, Ddx20, Gle1, Zfp935, Mff, Rbfa, Kctd3, Arid5a, 4930503B20Rik, Mrnip, Col1a1, Ywhag,
Scrt1, Ankrd13a, Tpst1, Cd164, Ift80, Cmtm7, Bcl2a1c, Lhx6, Csmd3, Neil2, Colq, Lonp2, Ntan1, Lmnb2, Ddx51, Zc3h12a, Tg, Gna14, Mtx2, Limd1, Ckap2l, Ankrd13d, St3gal3, Brd4, H2ac8,
Tmem135, Gsk3b, Tespa1, Chaf1a, Atp11a, Chmp3, Ppp1r16b, Alyref, Fzd4, Fgf15, Gm37988, Lrrc74b, Scn2b, Tmed4, Snrpb2, Phldb1, Dnajc6, Pirb, Ift22, Eif5, Lrrc59, Psmd3, Prmt6, Cstf3, Rbsn,
Creg2, Zfp653, Iqank1, Dtl, Dynlt5, Colgalt1, Ptpn18, Ogdh, Usp39, Nfrkb, Tfeb, Kcnq3, Capn2, Rbm19, Cdip1, Spata31d1e, Gatb, Eif3j1, Rap2b, Gmps, D16Ertd472e, Strada, Sf3b6, Rrp15, Zfp148,
Kifc1, Mybpc1, Trim9, Cldn1, Cdc42ep3, Mgl2, Nxn, Rtn3, Sec61b, Smco3, Ung, Col11a2, Naaa, Nop58, Htr2b, Irx5, Mrps6, Arhgap6, Aldh4a1, Vash2, Ssbp2, Marchf10, H2-DMb1, Pip5kl1, Slc24a3,
Slirp, Dcun1d5, Bri3, Gm28044, Bag1, Hnrnpa0, Smcp, Sgk3, Cimap1c, Fam220a, Klra3, Usp8, Mrps33, Ulk2, Kcnk3, Trim30b, Trav13-2, Cggbp1, Syce2, Cep57l1, Dync2i1, Dll3, Kpna2, Ppil2, Il4i1,
Taf4b, Nccrp1, Trav4-4-dv10, Pms1, Chtop, Osbp, Isoc1, Phgr1, Pcnx4, Rpl34, Gng8, Tob2, Cdc123, Rdm1, Il7r, Kcnd3, Itprip, Clec4d, Nudt19, Eps8, Hlx, Impa2, Sun3, Oscp1, Timm22,
Rundc1, Irag2, Pik3cd, Gnaz, Pcif1, Coq5, Gm10645, Pgm2l1, Rtp4, Ak5, Sprr2k, Arl8a, Fcsk, Adam15, Ncapd2, Ptcd1, Ddx19a, Mbip, Trbv15, Emsy, Mcpt8, Mief1, Gm29427, Snx19, Creld1,
Thumpd3, E030018B13Rik, Pmp22, Sart1, Atp6v1h, Cdk13, Dkc1, Irf6, Sbf1, Slc17a5, Mepce, Phyh, Rpusd2, Lin7b, Sdc3, Rap1gap, Tut4, H2ax, Gfap, Peli3, Hsf4, Ugdh, Abat, Inpp5a, Map4k4,
Tmem35b, Fam221b, Rragd, Zfp521, Nphs1, Tollip, Gm20403, Ears2, Mvd, Zfp189, Fam193a, Micall1, Spag4, Adhfe1, Serp1, Brat1, Ccp110, Marchf5, Gm42957, Cox7a1, Phf11, Apoc2, Rapgef6, Smim35, Reep4,
Cdc27, Adipor2, Drg1, M1ap, Ube2j2, Myo6, Fxyd4, Emp3, Cstf2t, Naa10, Spred1, Ptch2, Nutm1, Vmn1r67, Fam120b, Map3k8, Ascc2, Elmo3, Tex30, Pus10, Trpv2, Gas7, Rgs17, Icam5, Zscan29,
Lrrc78, Anp32a, Ogt, Hdlbp, Mdm4, Vav2, Pten, Gm10644, Atp4a, Avpi1, Tigar, Sec61a1, Glipr1, Gga1, Tmub2, Gas2l1, Prlr, Mea1, Slc4a4, Frmd4b, Gpr3, Kcnn3, Snrpa1, Smurf2, Asxl1,
Usp10, Ccdc180, Hibch, Tmem230, Gbp7, Tmem79, Mta3, Chac1, Treml4, Rnf43, Ncaph2, Ufc1, Isg15, Ankrd42, Fam131b, Rps15, Tssc4, Mamstr, Grb2, Commd3, Csde1, Rapsn, Rpgrip1l, Hgs, Fitm1,
Slc25a3, Bicd2, Kcnk13, Zfp300, Mab21l1, Reep5, Trip4, Ceacam2, Cltb, Glis2, Eme2, Phf13, Samd12, Rpap2, Spink10, Mxra8, Gnat2, Bmpr2, Cfap44, Slc39a1, Arhgef19, Slamf9, Timd2, Ggn, Zfp111,
Dicer1, Cdc45, Fyn, Nup205, Rnf168, Hipk4, Ndufc2, Ppm1k, Arhgef39, Polr3gl, Lmntd1, Ctu1, Gtsf2, Psat1, Rps2, Fgf9, Cilp2, Mapk8, Dctpp1, Wnt10a, Rgl1, Polr3d, Hoxa7, Lin52, Nfyc,
Pacrg, Gm10699, Nktr, Cidec, Sfxn5, Kcnab1, Cpq, Borcs7, Clec4e, Ehd3, Mtnap1, Tmx2, Srcap, Ift54, Cd8b1, Asf1a, Mapkap1, Tpi1, Elovl1, Pcgf1, Ccl5, Trmo, Edf1, Rsad2, Kif13b,
Fbxo5, Kctd7, Dact3, Tjp2, Dnajc3, 6330409D20Rik, Cbl, Ell3, Epo, Tent2, Dnajc18, Arl3, Pxn, Trim34a, Rhoh, Ubr3, Gm9961, Zfp609, Cirbp, Dock10, Fbxl16, Fkbp5, Kiaa0895, Cxcl10, Cpd,
Foxa3, Prss16, Zfas1, Gpx1, Arrdc5, Herpud2, Bcar3, Aatf, Airim, Mef2b, Lpar1, Ttll9, Sppl3, 4930558K02Rik, Hebp1, Hid1, Cdk5rap2, 4930535I16Rik, Pom121, Abtb1, Marchf3, Tmem138, Aldh16a1, Dmtf1, Slc7a5,
Zbtb40, Zfp442, Cav1, Gna15, Eml4, Vcam1, Arrb2, Clp1, Lrwd1, Slc29a2, Eprs1, Zfp865, Tet2, Rrbp1, E2f8, Vezt, Cdk15, Taf15, Cfap20, Dusp5, Marveld1, Ncoa4, Incenp, Chsy3, Dennd4c,
Ftsj1, Rcan3, Slc38a7, Zranb3, Raver1, Bacc1, Tbc1d10a, Lyzl4, Tent5b, Xpo6, Pard6a, Kat2b, Scel, Dctn4, Slfn2, 2810408A11Rik, Zmiz2, Kdm5c, Tmem45a, Lpcat3, Mex3a, Ly9, Camk2g, Arfgef1, Syt7,
Gpatch1, Lyz2, Phpt1, Ext2, Klk1b16, Lins1, Apip, Inip, C1qtnf3, Slc25a43, Nmu, Nufip1, Usp6nl, Rgl2, Pdap1, Gpbp1, Dhps, Selenok, Ccl12, Plpp2, Smpd1, Dbr1, Enpp4, B3galt1, Atp8b5,
Prr33, Gsta4, Endov, H2-T24, Sik1, Gbe1, Styk1, Rsu1, Kmt5a, Ctcf, Fadd, Pacc1, Eif4a2, Ago1, Gstk1, Tmem234, P3h1, Rap1a, Gm10190, H2-T22, Tprn, Tmem44, Tm9sf1, Ddx21, Spta1,
Phyhd1, Zfp65, Tspan17, Aplp2, Ift57, Kbtbd4, Wfdc18, Pan3, Gbp9, Nr2f1, Utp11, Sertad1, Abitram, Galnt10, Mplkip, Metap1d, Fetub, Trpm7, Mogs, Tatdn3, Prelid3b, Per2, Rfc1, Igkv10-96, Parvb,
Dohh, Armc5, Hgf, Rbm8a, Sh3bgrl3, Ighv1-39, Lgals2, Nedd8, Clstn3, Tent5d, Eml6, Ddx56, Eya3, Cox5a, Sh3rf2, Stac, Cd63, Col27a1, Utp3, Atp5f1c, Eml3, Trdmt1, Trpm2, Galnt15, Pi15,
Hlcs, Tfec, Defb26, Tmem86a, Vps33a, Tmem240, Bri3bp, Gtpbp10, Kcne3, Cyb561d2, Orm2, Klc2, Rnf113a2, Fus, Tcp11l1, Ppp4r4, Ntrk1, Cd3e, Mrm3, Adgrv1, Fah, Blcap, Mybl2, Shroom3, Cntf,
Ldb2, Mre11a, Cabp2, Cd226, Arl4d, Fcho2, Il1a, Alox5ap, Ilrun, Acyp1, Ciz1, Sh3bp5l, Slc38a2, Acp2, Tsen15, Qsox1, Meltf, Plekhm2, Ptpn4, Ddx3x, Ist1, Actg1, Nmi, Plekha3, Smim29,
Arfip2, Ppm1f, Ebf2, Hmgb2, Snap47, Ccdc117, Usp20, Cd59b, Atxn1l, Trbj2-1, 4930553M12Rik, S100a3, Msrb3, Gpr108, Kiz, Lrrc24, Exosc5, Eif2b5, Cox6a1, Eif2s2, Ramacl, Mpst, Mtmr11, Cd81, Akr1c14,
Supt16, Cd160, Tubgcp6, Hsd17b14, Rpap3, Mrps17, Traj11, Cd24a, Vamp3, Nadk, Galc, Znrf3, Pctp, Agfg1, Nhej1, Zfp524, Plekhb1, Ppif, Cst3, Tuba1a, Zfp664, Hspa2, Pde5a, Dgkd, Ap3b2,
Spi1, Pfn1, Arhgef10, Picalm, Fndc4, Shbg, B3gnt6, Gpatch2, Siglecg, Nectin2, Ugp2, Cln6, Eif1b, Xrn2, Haus4, Nt5c, Irag1, Dock2, Ccnj, Ahsa2, Btnl10, Col26a1, Piwil4, Rabgap1l, Cyth1,
Acvr2b, Bbs12, Or6ae1, Dram1, Ssr2, Trbv13-1, Grk5, Tmem106c, B4gat1, Bola2, Vamp8, Pla2g3, Med30, Mapkapk3, Sned1, P2ry2, Zfp398, Ccdc187, Atosa, Ndufs4, Cpox, 4930595D18Rik, Ctsa, Chd9, Chmp7,
Egln1, Wdr12, Ptges3l, Clec2d, Gm13090, Srsf1, Vmac, Zfp213, Btg2, Gch1, Pdhx, Ints11, Kcnk10, Ptpn3, Syt3, Lin7c, B4galt3, Mpc1, Glul, Zfp9, Zfp808, Lypla1, Pitpnm3, Armh1, Mospd1,
Plekho1, Vapa, Pdp2, Klhdc2, Rufy3, Nek9, Man2a2, Setdb2, Plagl1, Smad6, Gm17472, Tob1, Rbm5, Fmn1, Spart, Bloc1s5, Ctla2b, Aqp7, Emc4, Ripk1, Sh3glb2, Rtf2, Fgd3, Polr2c, Ltc4s,
Cdkl2, Pdgfa, Lmtk2, Poglut3, Lax1, Soat1, Plekhh1, Wasf2, Socs2, Atp6v1g1, H2-DMb2, Hacd2, Rbbp7, Abtb3, Trim35, Tns2, H2ac4, Wars1, Ak1, Psmc4, Yipf5, Rpl35, Gbp5, Hacl1, Glmp,
Shmt2, Yars2, Nrp1, Lrp2, Cr2, Pkn2, Fbxl21, Tmprss6, Cog2, Stap1, Dnajc22, Ms4a5, Pla2g4b, Cavin1, Abce1, Hoxc6, Aldh1l2, Cabin1, Trim69, Fam117b, Rnf115, Atp6v1a, Rab21, Armc1, Zfp703,
Dnajc4, Zw10, Fmr1, Gh, Eya2, Lcmt1, Extl3, Ms4a4a, Zfp61, Tax1bp1, Ppm1g, Pdzd9, Gnb1, Ralgds, Zfp791, Sgms2, Fas, Ubb, Crisp2, Atf4, Iqck, Rnf150, Wdr93, Relch, Paf1,
Hook3, Cic, Mamdc4, C1qtnf6, Sirt7, Ppp1r18, Pcmt1, Dcaf6, Bach2, Tmed8, Dnlz, Ogdhl, Atp6v1g2, Oacyl, Lsm8, Plek2, Grap, Adgrg5, Gm28053, Fdps, Ube2e1, Twf2, Cdipt, Aamdc, Reep6,
Prmt7, Mndal, Hsd17b8, Ube4b, Rdh10, Hdgfl2, Acer2, Fzd2, Donson, Pcnx1, Vps13b, Atpsckmt, Pepf, Mettl22, Thap12, Necap1, Bend5, Litafd, Ifi30, Esco2, Lsm7, Rhog, Ppa1, Catsper2, Vma21,
R3hdm4, Os9, Clip4, Upf3a, Mrpl57, Msl1, Htr1b, Hk1, Rccd1, Sh3bgrl2, Fam89a, Rhof, Bcl9, Prss43, Eya1, Cd36, Ift70a1, Cpap, Fchsd1, Dnajc7, Golga7, Samd11, Stpg4, Ttll11, Tle3,
Pex11b, Uvrag, Or2b11, Gm10722, Impa1, Prdm10, Zfand5, Atp6ap1, Dcp1b, Rc3h2, Apbb3, Psmc3ip, Pabir1, Paqr3, Ip6k2, Zfp169, Ndufv1, Acly, Wee1, Zhx1, Lrrc20, Zfp810, H2-Q4, Wdr83, Gtf2a1,
Hook2, Commd10, Hmgn1, Cntln, Zfp763, Vcf1, Pdlim4, Mapk11, Ptpn14, Txnl4a, Heatr1, Hycc1, Zfp788, Tshr, Ccdc85b, Ngf, Zfx, Ccnl1, Psenen, Tbc1d22a, Alg10, Il2rg, Pkp2, Srsf5, Plcb2,
Mtrex, Palm3, Btg3, Ube2f, Clec4b1, Fbxl18, Pqbp1, Igtp, Tdrd7, Ppil3, Gm10642, Aga, Pafah1b3, Fbxw17, Slc25a34, Aqr, Cd200, Vim, Zwint, Phb2, Cfap251, Srp68, Lox, Pdik1l, Kdm8,
Nsmce3, Ssh2, Utp14b, Nfatc2ip, Arpc5, Trim45, Samd1, Mfap3l, Helz2, Kif11, Gm9936, Fam98b, Larp7, Pi16, Mia2, Ralgapb, Specc1, Tbx3, Tesk1, Tsr1, Nt5c2, Pfkm, Scp2, Or13a26, Cct4,
Alkbh8, 2210016L21Rik, Cytip, Tmigd3, Carf, Naa38, Crppa, Caps2, Arid4a, Hip1, Sypl2, Smn1, Ca5a, Tlk2, Efemp1, Msantd3, Gadd45b, Ywhaq, Gstz1, Nsun5, Cep70, Fam43a, Timm8a1, Zfp422, Mllt3,
Igsf8, Amotl2, Gramd1a, Ppt2, Gins4, Ppp1r3d, Wdr41, Abhd17a, Gm14322, Sulf1, Patj, Fgfbp3, Vps37b, Rps7, Pip5k1a, Zmynd15, Slc25a23, Rps17, Zfp661, Trav10n, Mt2, Kdm2b, Trim14, Pate2, Eif4g3,
Slc12a5, Rbbp9, Tmem223, Tpp1, Sfxn1, Ipcef1, Syt12, Phc3, Slc9a9, Ppp2r3d, Fdxr, Fnbp1l, Cacna1e, Abt1, Tln1, Ppp1r12b, Cyb561a3, Lctl, Prdx6, Enpep, Glud1, 4930503L19Rik, Dnajc13, P3h3, Zng1,
Tspan13, Csrp1, Sod1, Dip2a, Nceh1, Hal, Nup155, Cubn, Adi1, Ptma, Dnaaf10, Kif22, Adam33, Stxbp3, Cetn2, Gga3, Man2c1, Tenm4, Eif2a, Eif6, Slc35b3, Proca1, Iffo1, Serpinb8, Adrb2,
Il15ra, Dpysl3, Klhdc4, Retsat, Bptf, Tpo, Entrep3, Ints9, Usp12, Tmem156, Gps1, Adam9, Zfp688, Ufd1, Btn1a1, Tinf2, Tsfm, Ift81, Zcrb1, Gpc2, Prnd, Cenpn, Vangl2, Iglj3, Ralgps1,
Itgav, Rab5a, Riok3, Lurap1, S100a6, Hus1, Laptm4b, Sh3rf3, Slco4a1, Ttc39a, Saa3, Rrm1, Raf1, Il1rl2, Abca17, Brsk1, Zfyve16, Ifna4, Man1a2, Siae, Sil1, Scamp5, Paxbp1, Tmem106b, Jtb,
Ifi27, Mkrn2, Czib, Gipc1, Bcl7c, F13a1, Ddrgk1, Rdh16f1, Ap2s1, Il1b, Lyset, Slc25a26, Ranbp10, Tcf24, Ecpas, Tmem176b, Hrct1, Rhou, Fance, Ppp1r35, Ifit3b, Trip12, Topbp1, Arhgap4, Spata24,
Hprt1, Rpap1, Satb2, Rab13, Ep300, Ints2, Urm1, Nmbr, Rpl11, Nt5m, Hdac11, Wdr35, Magohb, Dtx1, Cdc26, Mctp1, Gpatch2l, Zfp560, Lrrc27, Ndufa1, Arglu1, Zfp608, Zfyve9, Slc35d2, Xrcc4,
Commd6, Tmem205, Raet1d, Specc1l, Gpr137c, Ddx46, Atp6v0c, Copa, Slc5a3, Atp5if1, D930048N14Rik, Atxn7l3, Ormdl3, Zswim1, Suclg1, Trim15, Ndrg1, Ccdc61, Ppp1r14b, Zfp426, Gm10382, Spns1, Sec63, Tex15, Epha2,
Tmem185a, Etaa1, Ptger4, Usp3, Cad, Fcgrt, Rprd2, Pdxk, Siah1b, Atp5mc3, Eva1b, Stard5, Mtfr2, Spsb4, Exoc5, Frs3, Ccnh, Rassf6, Dzip3, Gsx1, Abhd12, Nsun2, Slc66a2, Spg21, Shisa7,
Uspl1, Sp2, Kdsr, Adamts1, Med22, Fam20b, Hectd4, Ptrh2, Nusap1, Tnip2, Bbx, Cd93, Rbm12, Alg5, Rogdi, Mrpl21, Clec3b, Sdk2, Prrc1, Shoc2, Plrg1, Ca11, Ddx24, Tap1, Mcee,
Cx3cr1, Nbea, Arid3a, Hdgf, Iqcc, Hexb, Elp2, Prr12, Eda2r, Arl6, Sec14l1, Myo1f, Endog, Naa40, Tmc8, Vipr1, Atad5, Ncor2, Gsn, Vasn, Sft2d2, Zfp54, Misp3, Zfp623, Dnajc28,
Cnbd2, Golm1, Pgap6, Rab7b, Iqcf1, Pip4k2c, Map3k3, Eri1, Wdr48, Senp7, Bcorl1, Chchd2l2, Sorbs1, Smad1, Gm11172, Atg9b, Gimap8, Rpl35a, Ralb, Cnnm3, Mospd2, Fh1, Flad1, Dclre1c, Mgst3,
Pagr1b, Cactin, Pgm1, Plac1, Ighv14-3, Nlk, Ms4a6c, Sem1, Ctnna3, Ppfibp1, Atp5pd, Pgam1, Slamf8, Dpf2, Asb7, Eri3, Mettl9, Baz2a, Commd4, Alkbh1, Sumo2, Zbtb12, Casp2, Bnip3l, Smyd1,
Drc1, Coasy, Rras2, Srrm3, Coa8, Nes, Adam19, Wipi1, Rasgrp4, Zfp963, Lrp4, Dtx4, Lrrfip1, Cfl1, Hoxc5, Trpm8, Nop9, Engase, Tpm1, Tcim, Hpcal4, Ofd1, Slain2, Mier3, Kdm3a,
Psmd6, Slc9d1, Map3k10, Jak3, Slc43a3, Adgrg1, Slamf7, Zfp787, Rdh13, Lman2, Slmap, Dym, Stab2, B9d1, Magi3, Rnf149, Cited1, Gatd1, Foxo1, Mboat7, Aagab, Lmod3, Clpb, Tmem19, Ccnt1,
Nudt3, Stat6, Pdcl, Nt5c3, Tapbp, Tssk3, Cd5l, Polr1a, Pira13, Spata31e2, Ncs1, Zfp36, Stx16, Gopc, Dlat, Pmch, Vcf2, Clptm1, Vmp1, Sult1a1, Nxpe3, Taf6, Gnb2, Lrfn4, Epor,
Tcof1, Ippk, Xkr5, Osbpl11, Slc52a2, Rps24, Slc2a4, Bid, Abca5, Akap8, Ppp2r1a, Mtnd6, Wwc2, Hars1, Tacc2, Dusp7, Akap11, Capn3, Sec22a, Ss18, Ier5l, Slc2a3, Por, Podnl1, Hyal2,
Cnksr1, Chrna1, Atf3, Atf6, Map3k11, C5ar2, Map4k1, Usp42, Creg1, Sort1, Bmpr1b, Neurl1a, Shld2, Samsn1, Stk17b, Entpd5, Lrrc61, Aif1l, Tdo2, Hnrnpll, Srl, Enkd1, Sf3b3, Vps36, Olfm1,
Nck2, Gfer, Mcat, Prdx2, Nt5dc2, Tmem183a, Slc35g3, Cdca5, Ccno, Irf8, Tacc1, Klhl18, Limd2, Snx17, Elp3, Efcab12, Dpf1, Phldb3, Ntn1, Wrnip1, Ssr4, Enah, Arx, Sema4a, Oxsm,
Kcnq1, Shroom4, Washc1, Parp16, Asph, Pank3, Trim21, Brdt, Oasl2, Scai, Bet1, Stard8, Acp6, Dusp14, Riok1, Apobec3, P4htm, Ticrr, Tmed7, Bet1l, Fap, Stard3nl, Cfap91, A730071L15Rik, Traj12,
B4galt6, Rybp, Saa1, Rab28, Map3k20, Inafm1, Tle6, Mitd1, Nrg4, Tnfrsf23, Rest, Uox, Dnah17, Ttc41, Tfe3, Gabbr1, Gtf2f2, Zfp251, Prdm1, Ambp, Mmp1b, Rad51ap1, Il36a, Ifnb1, Lix1l,
Rabepk, Wdr24, Med8, Nr1h5, Itprid2, Fut8, Qrich1, Ugt1a10, Cept1, Dpp7, Polr1has, Nfkbib, Prss27, Tmem167b, Pdcd6, Pdf, Mphosph8, Gm6899, Msx3, Pank2, Dnm2, Gfm1, Pex11g, Ift74, Magoh,
Slc25a51, Zbtb20, Med25, Slc61a1, Edn1, Mrpl16, Hist1h2ap, Cks1b, Purg, Cyb5d2, Tzmp1, Vps26a, Pdgfra, Lrrcc1, Bcas3, Leo1, Ucp2, Itih1, Fscn1, Slx1b, Cog4, Sp3, Ndufaf4, Mapk6, Spata17,
Maml2, Gatad2a, Dnaaf4, Lsm14a, Madd, Dis3l, Pear1, Traj4, Plin2, Tbcb, Zfp119a, Lrrc8a, Pacs2, Tnrc6c, Vgf, Stoml1, Ndufb7, Mettl18, Tmco6, Zfp959, Itm2b, Josd2, Cdk5rap1, Zbtb38, Plxnd1,
Tube1, Tjp3, Sec24d, Erc1, Smu1, Timm10b, Tesk2, Dusp22, Fbf1, Chadl, A930003A15Rik, Lin54, Barhl1, Bmf, Slc39a10, Sf3b1, Tada2b, Ralgps2, Ercc2, Bloc1s6, Samd13, Mrpl23, Gm20390, Def8, Ndufb2,
Ctbp1, Npl, Me3, Wdr1, H2-Q10, Eif2ak2, Ggt5, Morf4l2, Eaf1, Pcp4, Dynlrb2, Elk4, Bcat2, Zfpl1, Rin1, Faap20, Sparcl1, Ccdc57, Spata2, Hdac9, Or4c35, Set, Bcl7a, Zranb1, Dnajc27,
Slc33a2, Msi2, Ring1, Actr1a, A930004D18Rik, Cd302, Vdac3, Inka1, Uqcrq, Shtn1, Clec4g, Chek1, Zfp677, Clic5, Atp7a, Tspoap1, Polr2l, Cfap300, Gm21738, Ltbp2, Ighj1, Ercc5, Shroom1, Gtf3c6, Prss46,
Nemp1, Ctif, Npc2, Prkag1, Gsap, Stat5a, Drc3, Morn4, Mmp19, Gtpbp2, Serbp1, Commd2, Fam151b, Neurl3, Pde12, Herc3, Lamtor4, Xpnpep2, Spsb2, Kif17, Sin3b, Arpc3, Ankrd39, Arhgef1, Trim8,
Lmo2, Areg, Mtss1, Zfp456, Ferry3, Sirt6, Hacl2, Trabd, Lipn, Cyp4f13, Mrps27, Alkbh3, Rpp40, Gpr171, Ubap2l, Taok3, Syap1, Hamp, Abi3bp, Ptpn21, Nploc4, Mthfd1, Apold1, Mmp10, Ldah,
Fndc1, Lrpprc, Prpf38a, Mrpl28, Slk, Nfs1, Aip, Ccdc177, Speer1f, Hmgn5, Tmem184a, Tmem41b, H1f8, Rae1, Itga1, Mau2, Ddx18, Lsm12, Pnisr, Skic2, Mpi, Zfp512, Trav10d, Ighv1-58, Slc25a53,
Spata4, Pih1d1, Rab6a, Gm2a, Acer3, Tmbim1, Frmd6, Tspyl5, Ube3d, Irgq, Grwd1, Tmem25, Ncapg2, H2ac22, Hs6st1, Meis1, Nolc1, 4933427D14Rik, Lamtor2, Btf3, Dennd2b, Elovl5, Tsc2, Sdhc, Selenow,
Mast2, Ptcd2, Slc9a1, Chd1l, Ddx49, Zfp712, Ptgr2, Lta, Ehd2, Mesd, Onecut3, Aldh6a1, Septin6, Atat1, Gstp2, Osr2, Efcab11, Gm43738, C8g, Aff4, Tmed2, Slc19a2, Akap7, Palld, Tvp23a,
Parp2, Chrnb1, Slc17a6, Psmb10, Zfp628, Hmgcr, Cd70, Sars2, Tstd1, Adam8, Lrrc51, Mtnd2, Bub3, Ap1m1, Ptprm, Nr6a1, Vps13a, Ankrd13b, Arhgef17, Ndufa13, Cited4, Rnf6, Cdh2, Acat1, Tnfaip8,
Eno4, 1700001O22Rik, Nipsnap3b, Ndfip2, Ubxn4, Praf2, Phf6, Chd4, Myo18a, Pde4c, Ankrd46, Lsm14b, Srebf2, Pdlim7, Pofut2, Zmym5, Slc45a4, Scamp1, Eif2s3y, Cpsf2, Trappc9, Abcb10, Rab27b, Gins1, Stra6l,
Tlr11, Hscb, Zbtb49, Pelp1, Vpreb3, Col4a5, Trav3-4, Foxd2, Svop, Pigf, Relb, Crip1, Fam3a, Prickle2, Gpc5, Irs2, Zfp691, Kctd20, Grina, Gm14326, Fsip1, Nherf1, Smtn, Sema4c, Zfand4,
Ciao2b, Cebpb, Ppp1r1c, Muc1, H2bc4, Ezh2, Cd37, Ly6e, Rpl41, Or10g1b, Ccl7, Pf4, Rad51c, Cops7b, Yaf2, Ahnak, C3ar1, Zfp319, Ghitm, Adnp2, Dync2h1, Lpcat1, Ajm1, Tanc2, Mief2,
Prps1l3, Pla1a, Miip, Neurl1b, Masp2, Ttc13, Pbx3, Cox6c, Tigd3, Cnot1, Aen, Hnmt, Gpat3, Wbp11, Exosc2, Slc2a1, Polr2d, Zzef1, Kat7, Tipin, Gspt1, Fbxl4, Mgat4b, Kidins220, Cdc37l1,
Dnai2, Abcb1a, Arrdc4, Phf1, Zfp1, Ccin, Polr2f, Rtkn, Tmcc1, Slc7a7, Zmat1, Gm17268, Glrx, Laptm4a, Smpd5, Eaf2, Mill2, Anapc13, Actr3, Hs2st1, Dido1, Dpp8, Abr, Prpf40a, Akap1,
Galnt9, Angpt1, Il4, Cebpe, Capn10, Mrps16, Xrcc1, Efcab14, Dnajc11, Ppp2r2d, Bud13, Snhg16, Megf10, Crem, Ldlrap1, Plcd3, Lipt1, Ripor3, Smchd1, Alms1, Plagl2, Rcor1, Gm17606, Zfp455, Arf1,
Lnpk, Ankrd13c, Syf2, Ifrd2, Abcf2, Ift27, Mad2l1bp, Stambp, Tmem108, Commd5, Xpot, Hapln2, Accs, Cisd3, Naa60, Snw1, Slc22a15, Acbd5, Abtb2, Arap3, Khnyn, Aloxe3, Pcdhgb7, Rsrc1, Nxph3,
Dph3, Rps16, Proc, Ramp2, Dhx9, Fundc2, Ypel5, Zfp160, Baz1b, Rb1, Zbtb7a, Mphosph6, Ift25, Rp2, Etv6, Znhit3, Ctnna1, Wdr55, Cdnf, Lyrm2, Hecw2, Capza2, Ap3s2, Efcab9, Akap3,
Ogfrl1, Crbn, Zfp839, Inf2, Scml4, Hacd3, Cmas, Smg8, Ankrd44, Zkscan6, Gtf2b, Fam13b, Samd14, Wdr53, Pdia5, Mefv, Pgap2, Dlg1, Diablo, Nmnat2, Gm20458, Cnot8, Vwa5a, Pigb, Sec14l5,
Sf3b2, Tpsg1, Sema6c, Ndufa2, Gfm2, Sdhd, Ndufa9, Otud6b, Gata1, Lrrc71, Icos, Rere, Usp35, Tmem258, Atp5f1b, Coa7, Pxk, Il17a, Styx, Tamm41, Rad23b, Gm12258, Rpf1, Ark2n, Heyl,
Dok7, Mycn, Ddx3y, Copb1, Sharpin, Cdk2ap2, Ube2g2, Fnta, Apex2, Tnfrsf21, Zfp566, Rbks, Aknad1, Hdc, Becn1, Ramp1, Tmem127, Mastl, Fgfr2, Fancl, Gm10801, Psme3, Pald1, Marf1, Rps6ka1,
Flt4, H2ac18, Tubgcp2, Elapor1, Sgtb, Ikbke, Zdhhc20, Midn, Gimap7, Mob3a, Itfg2, Hoxc10, Ccdc97, Nek4, Rapgef4, Zfp945, Camsap2, Mbp, Samtor, Syngr4, Cox6b1, Nipsnap3a, Zfc3h1, Pi4k2a, Igkv14-130,
Drg2, Myzap, Hdhd2, Abhd17c, 1700010I14Rik, Rpgrip1, Evi2b, Aph1b, Tiam1, Timp2, Maged1, Kansl1, Polr2e, Rph3a, Exosc10, Pls3, Myl12a, Rpl9, Khdc4, Dpy30, Slc28a2b, Klf10, Gm10300, Taf1a, Cp,
Mrpl47, Arhgef40, Gemin7, Ep400, Polr1g, Tfpt, Lsm10, Dennd10, Adcy10, Cep295, Dock5, Slc39a13, Rfc5, Dennd2d, Gata4, Puf60, Heca, Krabd3, Slc38a5, Dmpk, Cidea, Pold3, Fam76a, Slc9b1, Wdr46,
Zfp219, Slc30a9, Col5a2, Dhx35, Vdac2, Rbm38, Stk11, Rad9a, Itgam, Trim25, Bscl2, Surf4, Cep55, Arl4c, Fabp7, Arhgap28, Zfp174, Pja1, Krtap2-22, Vps9d1, Trim47, Atp2a3, Gm28778, Mvb12b, Ahcyl2,
Zbtb8os, Lrrc45, Folr2, Cbx5, Med12, Tppp, Castor1, Trp53inp2, Ulk1, Pebp1, Otud5, Ankrd9, Fem1a, Aatk, Ndufab1, Gm28051, Ift52, Xpo7, Copb2, Kash5, Rab31, Col18a1, Tmem87b, Gpank1, Slu7,
Il12b, Csta3, Mark4, Txn2, Esf1, Fads1, Llph, Unkl, Eef1d, Mlf2, Arg1, Grk2, Tmem150a, Bag3, Cdc14b, Myh11, Mrps26, Tmbim6, Nme3, Uxs1, Tnfrsf10b, Mrps15, Thra, Hadha, Txndc9,
Morn2, Zfp710, A330017A19Rik, Rab5c, Pkmyt1, Yipf6, Pgap3, Erp44, Ttc19, Fkbp14, Zfp93, Clk1, Igfbp4, Tbx15, Foxn2, Arhgef16, Aldh3a1, Rttn, Noct, Il12rb1, Cks2, Niban1, Sirt4, Mapda, Pdgfc,
Ccndbp1, Atxn2, Dnajc5, Limk2, Mapre1, Sphk2, Tmem169, Prc1, Rgs7bp, Ino80b, Nphp4, Zfp768, Mthfr, Kdm4d, Rdh11, Prkaa2, Fam216a, Arhgap9, Nr2c2, Ercc4, Fos, Atp5mc1, Ptpn11, Guf1, Ubl7,
Rnf187, Top1, Mpp3, Gemin2, Gsta3, Il16, Spry2, Myl2, Sf3a1, Eif4b, Lrrc75a, Cdo1, Tagap1, Cep192, Ccdc126, Cwc15, Snrnp35, Dusp2, Zswim7, P2rx7, Polr2i, Mrpl36, Adck5, Aspn, Fpgs,
App, Wdr19, Hcn3, Lipa, Cav2, Spata3, Ccdc196, B230217C12Rik, Uqcc2, St7l, Acsl4, Gtf3c5, Cyb5r3, Tmem18, Bub1, Ttc34, Gm27029, Rfxank, Slc25a36, Klhdc10, Igkv2-112, Jkamp, Dmp1, Fyb1, Ptges3,
Eef2k, Lcp2, Edrf1, Gosr1, Endod1, Lzic, Pcm1, Vps41, Myo7a, Dnajb13, Catsperd, Ltv1, Armcx5, Aaas, Hibadh, Sarnp, Mad2l1, Ninj2, Aqp9, Dhcr7, Fhit, Dusp19, Coro7, Pxylp1, Ssh3,
Fubp3, H2ac15, Nostrin, Casq1, Gphr, Wfdc10, Upk3bl, Tfdp1, Rnps1, Cmklr2, Spint1, Esd, Sdhaf2, Ly86, Ifngr1, Aste1, Kynu, Apba3, Fbxo8, Haus6, Ncbp2as2, Tra2a, Phlda3, Trmt5, Ica1,
Lgmn, Gcat, Kif18a, Dkkl1, Psen2, Mrpl44, Zcchc8, Msh3, Gm28041, Orc3, Btn2a2, Cmss1, Agrp, Efl1, Cpped1, Runx2, Atp2b1, Mmachc, Aida, Lamb3, Sco1, Tbrg4, Sertad4, Crispld2, Tmem198b,
Ccdc83, Zbtb33, Plgrkt, Mtmr1, Ifnk, Mrpl12, Itgal, Ppp3cc, Frmd4a, Tas2r41, 2310034G01Rik, Zfp597, Mtres1, Gm14548, Ttc5, Cntn2, Kdm1b, Pin4, Rnf11, Tent5c, Nkrf, Slc41a3, Stag2, Bcl10, Prl3a1,
Lst1, Ppfibp2, Klf11, Prune1, Lims1, Trpm4, Acp3, Cox17, Trim34b, Nfib, Pip4p1, Tmem177, Zfp971, Stox1, Ubn1, Ube4a, Gm4861, Rarres2, Naxe, Prkcb, Cd1d2, Nova1, Gimap5, Mxi1, Zfp764,
Tcf12, Kank3, Tmem168, Itgb3, Rnls, Zkscan8, Hpcal1, Apaf1, Ginm1, Krt34, Tmem161b, Zfp58, Ptprk, Dclre1a, Mapkapk2, Krr1, Ppp1r21, Dusp8, Cog3, Ppp1r3b, Smad2, Or5a3, Itpr3, Ptch1, Lrrc1,
Chmp2a, Cyp46a1, Tmem50b, Icmt, Arl8b, S1pr2, Nopchap1, Tcp11x2, Nop14, Mrpl41, Hmox1, Dock6, Arel1, Rom1, Med29, Zfp229, Ccs, Slc35f6, Hmgb3, Kat2a, Gak, Snrpc, Cish, Srpx2, Nbdy,
Slpi, Dnaaf19, Pstpip2, Tmie, Dffa, Tagln, Arpc1b, Gclm, Adgre5, Zfp516, Cfap410, Tsnax, Mns1, Mrpl46, 9130008F23Rik, Stx2, Mtfr1, Ddhd1, Cyba, Rtl6, Ttc14, Col4a6, Slc27a1, Rtn4rl1, Ccdc163,
Thbd, Ddx27, Gnl3l, Ice2, Dhx16, Ddx52, Rngtt, Sorl1, Mgarp, Gm13278, Snta1, Gtf2h1, Coa5, Greb1l, Eapp, Pstpip1, Pierce2, Nop16, Emg1, U2af1l4, Aurka, Drc2, Fcrl2, Rheb, Pfdn5,
Inpp4a, Ncoa7, Cc2d1b, Csnk1d, Pck2, Cdc25a, Podn, Shisa4, Lrig1, Ddx60, Pfn4, Mtif2, Snx9, Atg4b, Smpd4, Tab3, Dimt1, Ank, Tcea2, Rnf182, Btk, Tecpr1, Kctd13, Rufy2, Ccnd3
